Organism: Acinetobacter baumannii AB5075
Source: iModulonDB, dataset precise139
Method: independent component analysis of an RNA expression compendium
Expression variance explained: 1.31%

Member genes:
- ABUW_0737: hypothetical protein
- ABUW_0738: hypothetical protein
- ABUW_0739: hypothetical protein
- ABUW_0740: hypothetical protein
- ABUW_0741: hypothetical protein
- ABUW_0742: hypothetical protein
- ABUW_0743: hypothetical protein
- ABUW_0744: hypothetical protein
- ABUW_0748: hypothetical protein
- ABUW_0749: hypothetical protein
- ABUW_0750: hypothetical protein
- ABUW_0751: hypothetical protein [Replication, recombination and repair]
- ABUW_0752: replicative DNA helicase [Replication, recombination and repair]
- ABUW_0753: hypothetical protein
- ABUW_0754: hypothetical protein
- ABUW_1250: hypothetical protein
- ABUW_1251: hypothetical protein
- ABUW_1253: hypothetical protein
- ABUW_1254: hypothetical protein
- ABUW_1255: hypothetical protein
- ABUW_1256: hypothetical protein [Function unknown]
- ABUW_1257: hypothetical protein [Function unknown]
- ABUW_1258: hypothetical protein
- ABUW_1259: hypothetical protein
- ABUW_1260: hypothetical protein
- ABUW_1266: regulator protein, putative
- ABUW_1267: hypothetical protein
- ABUW_1268: hypothetical protein
- ABUW_1269: hypothetical protein
- ABUW_1270: hypothetical protein [Function unknown]
- ABUW_1271: replicative DNA helicase [Replication, recombination and repair]
- ABUW_1298: hypothetical protein
- ABUW_1389: hypothetical protein
- ABUW_1390: hypothetical protein
- ABUW_1391: nuclease [Replication, recombination and repair]
- ABUW_1392: bacteriophage lambda - Bet [Function unknown]
- ABUW_1393: hypothetical protein
- ABUW_1394: hypothetical protein
- ABUW_1395: hypothetical protein
- ABUW_1396: hypothetical protein
- ABUW_1397: hypothetical protein
- ABUW_1398: hypothetical protein
- ABUW_1401: hypothetical protein
- ABUW_1402: hypothetical protein
- ABUW_1403: hypothetical protein [Replication, recombination and repair]
- ABUW_1404: hypothetical protein
- ABUW_1412: hypothetical protein
- ABUW_1413: hypothetical protein
- ABUW_1985: hypothetical protein
- ABUW_1986: replication initiation factor [Replication, recombination and repair]
- ABUW_1988: hypothetical protein

iModulon: Prophage iModulon
Regulator: Phage region 3
Function: Enriched with PHASter data for three prophage regions
Category: Virulence
Overlap with the known regulon: precision 31%, recall 48%
